# Abnormal Pinna Reflex MP:0001485

Organism: Mus musculus
Source: Enrichr library MGI Mammalian Phenotype Level 4 2024
Set type: genes associated with a phenotype
Resource: http://www.informatics.jax.org/

Genes (19):
Atoh1, Eya2, Fbxo11, Fgfr1, Kmt2d, Map3k1, Mecom, Mir96, Mitf, Otog, Pou3f4, Rnd3, Sall4, Scn8a, Sox2, Srrm4, Tfap2a, Tgif1, Ush1g
